Cyclin-dependent kinase 5 (CDK5)
Therapeutic Target Database, patented-recorded target

Gene: CDK5
Synonyms: Tau protein kinase II catalytic subunit; TPKII catalytic subunit; Serine/threonine-protein kinase PSSALRE; Serine/threonine protein kinase PSSALRE; Proline-directed protein kinase F(A) (PDPK F(A)); Proline-directed protein kinase 33 kDa subunit; PDPK; Cyclin-dependent-like kinase 5; Cyclin-dependent kinase 5 (CDK5); Cell division protein kinase 5; CDKN5
Class: Kinase
EC number: EC 2.7.11.1
Function: Interacts with D1 and D3-type G1 cyclins. Phosphorylates SRC, NOS3, VIM/vimentin, p35/CDK5R1, MEF2A, SIPA1L1, SH3GLB1, PXN, PAK1, MCAM/MUC18, SEPT5, SYN1, DNM1, AMPH, SYNJ1, CDK16, RAC1, RHOA, CDC42, TONEBP/NFAT5, MAPT/TAU, MAP1B, histone H1, p53/TP53, HDAC1, APEX1, PTK2/FAK1, huntingtin/HTT, ATM, MAP2, NEFH and NEFM. Regulates several neuronal development and physiological processes including neuronal survival, migration and differentiation, axonal and neurite growth, synaptogenesis, oligodendrocyte differentiation, synaptic plasticity and neurotransmission, by phosphorylating key proteins. Activated by interaction with CDK5R1 (p35) and CDK5R2 (p39), especially in post-mitotic neurons, and promotes CDK5R1 (p35) expression in an autostimulation loop. Phosphorylates many downstream substrates such as Rho and Ras family small GTPases (e. g. PAK1, RAC1, RHOA, CDC42) or microtubule-binding proteins (e. g. MAPT/TAU, MAP2, MAP1B), and modulates actin dynamics to regulate neurite growth and/or spine morphogenesis. Phosphorylates also exocytosis associated proteins such as MCAM/MUC18, SEPT5, SYN1, and CDK16/PCTAIRE1 as well as endocytosis associated proteins such as DNM1, AMPH and SYNJ1 at synaptic terminals. In the mature central nervous system (CNS), regulates neurotransmitter movements by phosphorylating substrates associated with neurotransmitter release and synapse plasticity; synaptic vesicle exocytosis, vesicles fusion with the presynaptic membrane, and endocytosis. Promotes cell survival by activating anti-apoptotic proteins BCL2 and STAT3, and negatively regulating of JNK3/MAPK10 activity. Phosphorylation of p53/TP53 in response to genotoxic and oxidative stresses enhances its stabilization by preventing ubiquitin ligase-mediated proteasomal degradation, and induces transactivation of p53/TP53 target genes, thus regulating apoptosis. Phosphorylation of p35/CDK5R1 enhances its stabilization by preventing calpain-mediated proteolysis producing p25/CDK5R1 and avoiding ubiquitin ligase-mediated proteasomal degradation. During aberrant cell-cycle activity and DNA damage, p25/CDK5 activity elicits cell-cycle activity and double-strand DNA breaks that precedes neuronal death by deregulating HDAC1. DNA damage triggered phosphorylation of huntingtin/HTT in nuclei of neurons protects neurons against polyglutamine expansion as well as DNA damage mediated toxicity. Phosphorylation of PXN reduces its interaction with PTK2/FAK1 in matrix-cell focal adhesions (MCFA) during oligodendrocytes (OLs) differentiation. Negative regulator of Wnt/beta-catenin signaling pathway. Activator of the GAIT (IFN-gamma-activated inhibitor of translation) pathway, which suppresses expression of a post-transcriptional regulon of proinflammatory genes in myeloid cells; phosphorylates the linker domain of glutamyl-prolyl tRNA synthetase (EPRS) in a IFN-gamma-dependent manner, the initial event in assembly of the GAIT complex. Phosphorylation of SH3GLB1 is required for autophagy induction in starved neurons. Phosphorylation of TONEBP/NFAT5 in response to osmotic stress mediates its rapid nuclear localization. MEF2 is inactivated by phosphorylation in nucleus in response to neurotoxin, thus leading to neuronal apoptosis. APEX1 AP-endodeoxyribonuclease is repressed by phosphorylation, resulting in accumulation of DNA damage and contributing to neuronal death. NOS3 phosphorylation down regulates NOS3-derived nitrite (NO) levels. SRC phosphorylation mediates its ubiquitin-dependent degradation and thus leads to cytoskeletal reorganization. May regulate endothelial cell migration and angiogenesis via the modulation of lamellipodia formation. Involved in dendritic spine morphogenesis by mediating the EFNA1-EPHA4 signaling. The complex p35/CDK5 participates in the regulation of the circadian clock by modulating the function of CLOCK protein: phosphorylates CLOCK at 'Thr-451' and 'Thr-461' and regulates the transcriptional activity of the CLOCK-ARNTL/BMAL1 heterodimer in association with altered stability and subcellular distribution. Proline-directed serine/threonine-protein kinase essential for neuronal cell cycle arrest and differentiation and may be involved in apoptotic cell death in neuronal diseases by triggering abortive cell cycle re-entry.

Drugs by highest clinical status
Patented: Flavonoid derivative 7 (inhibitor); PMID26161698-Compound-18 (inhibitor); Naphthyridine and isoquinoline derivative 1 (inhibitor); 4-(thiazol-5-yl)-pyrimidine derivative 2 (inhibitor); Pyrazolo[1,5-a]-1,3,5-triazine derivative 1 (inhibitor); Roscovitine derivative 1 (inhibitor); Tricyclic benzimidazole derivative 1 (inhibitor); KENPAULLONE (inhibitor)
Preclinical: L-751250 (inhibitor)
Terminated: Olomoucine (inhibitor)
Investigative: 3-(2-phenylthiazol-4-yl)quinolin-2(1H)-one (inhibitor); 1-phenyl-3-(2-(pyridin-4-yl)thiazol-4-yl)urea (inhibitor); Oxindole 16 (compound 3) (inhibitor); Oxindole 95 (inhibitor); MANZAMINE A (inhibitor); 10Z-Hymenialdisine (inhibitor); aminopurvalanol A (inhibitor); 9-Nitropaullone (inhibitor); SU9516 (inhibitor); Quinoxaline1 (inhibitor); AZAKENPAULLONE (inhibitor); Thieno analogue of kenpaullone (inhibitor); Indirubin-5-sulfonate (inhibitor); aloisine A (inhibitor); NU6140 (inhibitor); Indirubin-3'-monoxime (inhibitor)
